microRNA set: RNF123
Species: Homo sapiens
Database: miEAA, NPInter mature

microRNAs (20):
hsa-miR-1185-5p, hsa-miR-1260a, hsa-miR-1260b, hsa-miR-1296-5p, hsa-miR-1976, hsa-miR-21-3p, hsa-miR-3154, hsa-miR-3173-3p, hsa-miR-373-3p, hsa-miR-374a-3p, hsa-miR-374b-3p, hsa-miR-377-3p, hsa-miR-410-3p, hsa-miR-4267, hsa-miR-4283, hsa-miR-4290, hsa-miR-4300, hsa-miR-635, hsa-miR-920, hsa-miR-940
